# R6stL

Organism: Caenorhabditis elegans
Source: WormBase anatomy annotations

Post-embryonic cell of pedigree V6L.pppppapp, male sensory rays, structural cell.

Genes expressed here (11):
- chn-1 (E3 ubiquitin-protein ligase CHIP): uncertain, WBPaper00006537
- eff-1 (Protein kinase domain-containing protein): uncertain, WBPaper00005122
- hsp-43 (SHSP domain-containing protein): uncertain, WBPaper00004387
- mab-21 (Protein male abnormal 21): WBPaper00004801
- mab-7 (Protein male abnormal 7): WBPaper00031131
- plx-2 (Plexin-2): WBPaper00006490
- ram-5 (ZP domain-containing protein): WBPaper00004197
- rcan-1 (Calcipressin-like protein): uncertain, WBPaper00005829
- sin-3 (Paired amphipathic helix protein sin-3): WBPaper00029394
- smp-1 (Sema domain-containing protein;Semaphorin-1A): uncertain, WBPaper00005258
- unc-130 (Forkhead box protein unc-130): WBPaper00004380

Genes expressed here: uncertain, WBPaper00013489 (13):
srw-140 twk-9 AH6.3 cwp-2 cwp-4 cwp-1 egl-46 aptf-4 cwp-3 ceh-48 tbb-4 hlh-10 ces-2

Identifier: WBbt:0004010
Synonyms: V6L.pppppapp
Parent terms: is a post-embryonic cell; is a ray structural cell; part of ray 6 left
